Organism: Macaca mulatta
Source: Gene Ontology annotations
Aspect: biological process
Further genes annotated only to more specific terms: 720
Evidence codes: IBA biological aspect of ancestor; IEA electronic annotation; ISS sequence or structural similarity

Genes annotated directly (2):
- MLLT11 (MLLT11 transcription factor 7 cofactor): involved in, IBA; ISS
- NFKB1 (nuclear factor kappa B subunit 1): involved in, ISS; IEA

Genes annotated directly: involved in, IEA (449):
A0A5F7ZS53, A0A5F8AK74, ACTL6A, ACTR5, ACVR1, ACVRL1, AGT, AHR, AIRE, APBB1, APBB3, APOE, AR, ARHGEF11, ARNT2, ATAD2, ATF4, ATF5, ATF7IP, ATMIN, ATOH8, BAMBI, BCL10, BCL3, BCL9,
BCL9L, BLM, BMAL1, BMAL2, BMP10, BMP2, BMP4, BMP7, BRCA2, BRPF1, BTRC, CALCOCO1, CAMK4, CAPN3, CASZ1, CBFB, CCAR1, CCDC124, CD38, CDCA4, CDH1, CDK5RAP2, CEP290, CHD8, CHEK2,
CHURC1, CLOCK, CNBP, COL1A1, COPS5, CRAMP1, CREB1, CREB3L2, CREB5, CREBBP, CRLF3, CTBP1, CTBP2, CTCF, CTCFL, CTNNB1, DDIT3, DEAF1, DLX5, DNAJC2, DTX3L, DVL3, E2F1, EGF, EGR1,
EGR2, ELF1, ELF2, ELF4, ELK1, ENY2, EOMES, EP300, EPO, ERBB4, ESRRG, ETS1, ETV1, ETV4, ETV5, F2R, FANK1, FBXW11, FEZF1, FEZF2, FGF10, FGF23, FGF7, FLI1, FNTB,
FOS, FOSL2, FOXA2, FOXC1, FOXC2, FOXE1, FOXF1, FOXF2, FOXH1, FOXI1, FOXJ1, FOXK1, FOXK2, FOXM1, FOXO1, FOXO3, FOXP3, FUBP3, FZD2, FZD4, FZD7, GATA1, GATA3, GATA4, GATA5,
GATA6, GDF2, GDF6, GDF7, GLI1, GLIS2, GPBP1, GPBP1L1, GREM1, GRHL2, GTF2H1, HAS3, HCFC1, HCFC2, HDAC4, HES1, HES5, HHEX, HIF1A, HINFP, HMBOX1, HMGB2, HNF1A, HNF1B, HNF4A,
HNF4G, HOXA11, HOXC13, ID2, IFNL1, IGF1, IL10, IL1B, IL6, ILF2, ILF3, ILK, INHBA, INO80, INO80B, INO80C, INO80D, INPP5K, IRF1, IRF3, IRF4, IRF6, IRF7, JMJD6, JMY,
JUN, KARS1, KAT2A, KAT5, KAT6A, KAT6B, KAT8, KCNH2, KDM3A, KDM5A, KDM7A, KDM8, KLF1, KLF2, KLF4, KLF7, KMT2E, LEF1, LHX1, LHX2, LHX3, LHX5, LOC114672301, LOC706216, LRP5,
LRP6, LYL1, MAD2L2, MAFB, MAML1, MAP2K1, MAP2K2, MAP2K3, MAP3K12, MAP3K5, MAPRE3, MAX, MAZ, MCIDAS, MCRS1, MDFIC, MDK, MECOM, MED1, MED12, MED13, MED14, MED16, MED27, MED4,
MED6, MEF2C, MESP1, MGA, MITF, MLXIPL, MSL1, MSL2, MSL3, MSTN, MT3, MTA1, MTA2, MYB, MYCBP, MYCN, MYOCD, NAA15, NCOA3, NCOA4, NCOA6, NCOA7, NEK4, NEUROD1, NEUROG3,
NFE2L2, NFIA, NFIB, NFIC, NFIL3, NFIX, NFRKB, NIBAN2, NIF3L1, NKX2-1, NKX2-5, NOS1, NOTCH1, NOTCH3, NOTCH4, NPAS2, NPAT, NPM1, NR1D1, NR1D2, NR1H2, NR1H3, NR2F2, NR3C1, NR4A3,
NR5A2, NSD1, NSD3, NUP62, PARP9, PAX2, PAX6, PAX8, PCBD2, PDGFB, PHB1, PHF8, PHIP, PICALM, PIM2, PITHD1, PLCB1, POU2AF2, POU3F1, PPARA, PPARD, PPM1A, PRDM10, PRDM16, PRKAA1,
PRMT2, PSEN1, PSRC1, PTCH1, PTF1A, PYGO1, PYGO2, PYHIN1, QRICH1, RAI1, RARA, RBM23, RBPJ, RELA, REST, RFX3, RFX6, RFX7, RGMB, RNF10, RNF14, RNF187, RNF20, RORA, RORB,
RRP1, RSF1, RUNX1, RUNX2, RUNX3, RUVBL1, RUVBL2, RXRA, RXRB, RYBP, SALL1, SERTAD1, SERTAD2, SFRP1, SHC1, SHH, SIX1, SKAP1, SMAD2, SMAD3, SMAD4, SMARCA2, SMARCA4, SMARCD3, SMO,
SNAI1, SNX5, SOST, SOX10, SOX11, SOX4, SOX8, SOX9, SP3, SPIN1, SPP1, SRA1, SREBF1, SRY, SSBP3, STAT3, SUPT3H, SUPT7L, TADA2A, TADA2B, TADA3, TAF1L, TAL1, TASP1, TBL1X,
TBL1XR1, TBR1, TBX1, TBX10, TBX15, TBX18, TBX19, TBX2, TBX20, TBX21, TBX22, TBX3, TBX4, TBX5, TBX6, TBXT, TCF12, TCF3, TCF4, TEAD1, TEAD2, TESC, TFAP2B, TFAP4, TFE3,
TFEB, TFPT, TGFB1, TGFB1I1, THRAP3, TNF, TNNI2, TP53, TP63, TRIM16, TRIM24, TRIM44, TRIP4, UCHL5, USP22, VEZF1, VHL, WAC, WNT1, WNT11, WNT4, WNT5A, WNT7A, WT1, WWTR1,
XPC, XRCC6, YAF2, YAP1, YY1, ZBTB16, ZBTB17, ZBTB48, ZBTB49, ZFHX3, ZFPM2, ZIC3, ZKSCAN3, ZNF281, ZNF304, ZNF341, ZNF410, ZNF423, ZNF516, ZNF541, ZNF711, ZP3, ZSCAN21, ZXDC

Genes annotated directly: involved in, IEA; IBA (7):
SFR1, WBP2, ATXN7L3, ZFP90, AFAP1L2, USP16, SMARCC1

Genes annotated directly: involved in, IBA; IEA (20):
- ANKRD49 (ankyrin repeat domain 49)
- ARID1A (AT-rich interaction domain 1A)
- BICRA (BRD4 interacting chromatin remodeling complex associated protein)
- CITED2 (Cbp/p300 interacting transactivator with Glu/Asp rich carboxy-terminal domain 2)
- CITED4 (Cbp/p300 interacting transactivator with Glu/Asp rich carboxy-terminal domain 4)
- CXXC1 (CXXC finger protein 1)
- DYRK1B (dual specificity tyrosine phosphorylation regulated kinase 1B)
- EDRF1 (erythroid differentiation regulatory factor 1)
- GPATCH3 (G-patch domain containing 3)
- IL4 (interleukin 4)
- ING2 (inhibitor of growth family member 2)
- INO80E (INO80 complex subunit E)
- KMT2A (lysine methyltransferase 2A)
- MED30 (mediator complex subunit 30)
- MLLT3 (MLLT3 super elongation complex subunit)
- NDP (norrin cystine knot growth factor NDP)
- RNF6 (ring finger protein 6)
- TP53INP1 (tumor protein p53 inducible nuclear protein 1)
- TP53INP2 (tumor protein p53 inducible nuclear protein 2)
- ZNF318 (zinc finger protein 318)

Genes annotated directly: involved in, IBA (17):
- RPS6KA1 (ribosomal protein S6 kinase A1)
- MSANTD1 (Myb/SANT DNA binding domain containing 1)
- DYRK1A (dual specificity tyrosine phosphorylation regulated kinase 1A)
- G7MFN1
- SMARCC2 (SWI/SNF related, matrix associated, actin dependent regulator of chromatin subfamily c member 2)
- CITED1 (Cbp/p300 interacting transactivator with Glu/Asp rich carboxy-terminal domain 1)
- ARID1B (AT-rich interaction domain 1B)
- SERTAD3 (SERTA domain containing 3)
- MYRFL (myelin regulatory factor like)
- BICRAL (BICRA like chromatin remodeling complex associated protein)
- KMT2B (lysine methyltransferase 2B)
- WBP2NL (WBP2 N-terminal like)
- SETD7 (SET domain containing 7, histone lysine methyltransferase)
- ING1 (inhibitor of growth family member 1)
- MYRF (myelin regulatory factor)
- MLLT1 (MLLT1 super elongation complex subunit)
- LBH (LBH regulator of Wnt signaling pathway)

Genes annotated directly: involved in, IEA; ISS (10):
- BRCA1 (BRCA1 DNA repair associated)
- ESR1 (estrogen receptor 1)
- ESR2 (estrogen receptor 2)
- MYC (MYC proto-oncogene, bHLH transcription factor)
- NKX3-1 (NK3 homeobox 1)
- NR1I2 (nuclear receptor subfamily 1 group I member 2)
- PPARGC1A (PPARG coactivator 1 alpha)
- STAT1 (signal transducer and activator of transcription 1)
- TGFB3 (transforming growth factor beta 3)
- TGFBR1 (transforming growth factor beta receptor 1)

Genes annotated directly: involved in, ISS (4):
- TBL1Y (transducin beta like 1 Y-linked)
- NPAS3 (neuronal PAS domain protein 3)
- KIR2DS4 (killer cell immunoglobulin like receptor, two Ig domains and short cytoplasmic tail 4)
- PPARG (peroxisome proliferator activated receptor gamma)

GO term: positive regulation of DNA-templated transcription
Any process that activates or increases the frequency, rate or extent of cellular DNA-templated transcription.
Identifier: GO:0045893
Synonyms: positive regulation of cellular transcription, DNA-dependent; positive regulation of transcription, DNA-dependent; positive regulation of transcription, DNA-templated; up regulation of transcription, DNA-dependent; up-regulation of transcription, DNA-dependent; upregulation of transcription, DNA-dependent
Parent terms: is a regulation of DNA-templated transcription; is a positive regulation of RNA biosynthetic process
Regulates: positively regulates DNA-templated transcription
Child terms with annotated genes: positive regulation of DNA-templated transcription, elongation (29); positive regulation of transcription by RNA polymerase I (25); positive regulation of transcription by RNA polymerase II (903); positive regulation of transcription by RNA polymerase III (18); carbon catabolite activation of transcription (1); positive regulation of termination of DNA-templated transcription (5); positive regulation of miRNA transcription (48); positive regulation of mitochondrial transcription (2); positive regulation of DNA-templated transcription initiation (46)
